RELB (Homo sapiens): relations recorded in curated interaction databases

RELB interacts with ACTG1 (IntAct) [PMID 14743216]; ACTL6A (IntAct/DIP/BioGRID) [PMID 14743216]; ARID1B (IntAct) [PMID 14743216]; BCL3 (BioGRID) [PMID 14678988]; BCL7A (IntAct/DIP/BioGRID/HPRD) [PMID 14743216]; BUD31 (IntAct/BioGRID) [PMID 21988832]; C1QBP (IntAct) [PMID 14743216]; CAD (IntAct) [PMID 14743216]; CALM2 (IntAct) [PMID 14743216]; CBL (BioGRID) [PMID 33962939]; CBX3 (BioGRID) [PMID 19690169]; CCAR2 (IntAct) [PMID 14743216]; CDK1 (IntAct/BioGRID) [PMID 21988832]; CHUK (IntAct/HPRD) [PMID 14743216]; CLTC (IntAct) [PMID 14743216]; COMMD1 (IntAct/BioGRID) [PMID 15799966]; COMMD10 (IntAct/BioGRID) [PMID 15799966]; COMMD2 (IntAct/BioGRID) [PMID 15799966]; COMMD3 (IntAct) [PMID 15799966]; COMMD4 (IntAct/BioGRID) [PMID 15799966]; COMMD5 (IntAct/BioGRID) [PMID 15799966]; COMMD8 (IntAct/BioGRID) [PMID 15799966]; COMMD9 (IntAct/BioGRID) [PMID 15799966]; CPSF6 (IntAct) [PMID 14743216]; CTBS (IntAct/BioGRID) [PMID 28514442, 33961781].
RELB interacts with CTSL (IntAct/BioGRID) [PMID 21988832]; DAXX (BioGRID) [PMID 16982744, 23548901]; DDX1 (IntAct) [PMID 14743216]; DDX39A (BioGRID) [PMID 32393512]; DDX3X (HPRD) [PMID 14743216]; DNMT1 (BioGRID) [PMID 23548901]; DPF2 (IntAct/DIP/BioGRID/HPRD) [PMID 14743216, 20460684]; DSP (IntAct) [PMID 14743216]; EEF1AKMT3 (BioGRID) [PMID 33961781]; EHMT2 (BioGRID) [PMID 19690169]; EPRS1 (IntAct) [PMID 14743216]; EZH2 (BioGRID) [PMID 21884980]; FBXW7 (BioGRID) [PMID 33961781]; GLG1 (HPRD) [PMID 14743216]; GSK3B (IntAct/BioGRID) [PMID 21217772]; GTF2I (HPRD) [PMID 14743216]; HDAC6 (IntAct/DIP/BioGRID/HPRD) [PMID 14743216]; HNRNPU (IntAct) [PMID 14743216]; HSD17B4 (IntAct) [PMID 14743216]; HSPA1L (IntAct) [PMID 14743216]; HSPA5 (IntAct) [PMID 14743216]; HSPA6 (IntAct) [PMID 14743216]; HSPA8 (IntAct) [PMID 14743216]; HSPA9 (IntAct) [PMID 14743216]; HULC (BioGRID) [PMID 32572027].
RELB interacts with IKBKG (HPRD) [PMID 14743216]; ITFG1 (BioGRID) [PMID 25437307]; KLHL20 (IntAct/BioGRID) [PMID 28514442, 33961781]; KPNA1 (IntAct/BioGRID) [PMID 14743216, 27609421]; KPNA2 (IntAct/DIP/BioGRID/HPRD) [PMID 14743216, 27609421]; KPNA3 (HPRD) [PMID 14743216]; KPNA6 (IntAct/DIP/BioGRID/HPRD) [PMID 14743216, 27609421]; KPNB1 (IntAct) [PMID 14743216]; MALT1 (BioGRID) [PMID 21873235, 31961340]; MAP1LC3A (IntAct/BioGRID) [PMID 35044719]; MAP3K14 (IntAct/BioGRID) [PMID 30833792]; MAP3K8 (HPRD) [PMID 14743216]; MT1M (IntAct/BioGRID) [PMID 21988832]; MTAP (IntAct/BioGRID) [PMID 21988832]; NEK6 (BioGRID) [PMID 20873783]; NFKB1 (IntAct/DIP/BioGRID/HPRD) [PMID 12709443, 14743216, 21988832, 25609649, 27609421, 28514442 and 3 more]; NFKB2 (IntAct/DIP/BioGRID/HPRD) [PMID 12505990, 12709443, 12840022, 14678988, 14743216, 20126461 and 6 more]; NFKBIA (IntAct/BioGRID/HPRD) [PMID 14743216, 19219072, 26186194, 27609421, 28514442, 33961781]; NFKBIB (BioGRID/HPRD) [PMID 14743216, 33961781]; NFKBIE (IntAct/BioGRID/HPRD) [PMID 14743216, 27609421, 28514442, 33961781]; NONO (IntAct) [PMID 14743216]; NQO2 (IntAct) [PMID 14743216]; NUDT21 (IntAct) [PMID 14743216]; PCMT1 (BioGRID) [PMID 27609421]; PFKL (IntAct) [PMID 14743216].
RELB interacts with PRKDC (IntAct) [PMID 14743216]; PSMA4 (BioGRID) [PMID 27609421]; RAC1 (BioGRID) [PMID 16551621]; REL (IntAct/BioGRID/HPRD) [PMID 14743216, 26186194, 27609421, 28514442, 33961781]; RELA (IntAct/DIP/BioGRID/HPRD) [PMID 14743216, 21884980, 22808155, 25241761, 27609421, 28514442 and 3 more]; RPL30 (IntAct/HPRD) [PMID 14743216]; RPL6 (HPRD) [PMID 14743216]; RPLP0P6 (IntAct) [PMID 14743216]; RPLP2 (IntAct) [PMID 14743216]; RPS10 (IntAct) [PMID 14743216]; RPS11 (IntAct) [PMID 14743216]; RPS13 (HPRD) [PMID 14743216]; RPS14 (IntAct) [PMID 14743216]; RPS5 (IntAct) [PMID 14743216]; RUVBL1 (IntAct) [PMID 14743216]; SFPQ (IntAct) [PMID 14743216]; SIN3A (HPRD) [PMID 17962807]; SIX2 (IntAct) [PMID 30894749]; SMAD2 (BioGRID) [PMID 29146913]; SMAD3 (BioGRID) [PMID 29146913]; SMAD4 (BioGRID) [PMID 29146913]; SMARCA2 (IntAct/BioGRID) [PMID 28514442, 33961781]; SMARCA4 (IntAct/DIP/BioGRID/HPRD) [PMID 14743216]; SMARCB1 (IntAct/DIP/BioGRID/HPRD) [PMID 14743216]; SMARCC1 (IntAct/DIP/BioGRID/HPRD) [PMID 14743216, 33961781].
RELB interacts with SMARCC2 (IntAct/DIP/BioGRID/HPRD) [PMID 14743216, 28514442]; SMARCD1 (IntAct/BioGRID) [PMID 14743216, 28514442, 33961781]; SMARCD2 (IntAct/BioGRID) [PMID 14743216, 28514442, 33961781]; SMARCD3 (IntAct/BioGRID) [PMID 28514442, 33961781]; SMARCE1 (IntAct/DIP/BioGRID/HPRD) [PMID 14743216]; STAT3 (BioGRID) [PMID 25771405]; SUZ12 (BioGRID) [PMID 21884980]; TAX1BP1 (BioGRID) [PMID 33545068]; TCEAL1 (BioGRID) [PMID 27609421]; TIMM50 (IntAct) [PMID 14743216]; TNIP2 (IntAct/BioGRID/HPRD) [PMID 14743216, 28514442, 33961781]; TOP3B (BioGRID) [PMID 35748872]; TUBA3C (IntAct) [PMID 14743216]; TUBA3D (IntAct) [PMID 14743216]; TUBB (IntAct) [PMID 14743216]; TUBB4A (IntAct) [PMID 14743216]; UBB (IntAct) [PMID 14743216]; UQCRFS1 (IntAct/BioGRID) [PMID 21988832]; USP11 (IntAct/DIP/BioGRID/HPRD) [PMID 14743216, 27609421]; USP7 (IntAct/BioGRID) [PMID 14743216, 32587091]; USP9X (IntAct) [PMID 14743216]; XPNPEP3 (BioGRID) [PMID 27609421]; XPO1 (BioGRID) [PMID 26673895]; YY1 (BioGRID) [PMID 14707079]; ZHX2 (BioGRID) [PMID 30026228].
RELB is in a complex with CHUK (CORUM) [PMID 14743216]; DDX3X (CORUM) [PMID 14743216]; GLG1 (CORUM) [PMID 14743216]; GTF2I (CORUM) [PMID 14743216]; IKBKG (CORUM) [PMID 14743216]; KPNA3 (CORUM) [PMID 14743216]; MAP3K8 (CORUM) [PMID 14743216]; NFKB1 (CORUM) [PMID 14743216, 15782119]; NFKB2 (CORUM) [PMID 14743216, 15782119]; NFKBIA (CORUM) [PMID 14743216]; NFKBIB (CORUM) [PMID 14743216]; NFKBIE (CORUM) [PMID 14743216]; REL (CORUM) [PMID 14743216, 15782119]; RELA (CORUM) [PMID 14743216, 15782119]; RPL30 (CORUM) [PMID 14743216]; RPL6 (CORUM) [PMID 14743216]; RPS13 (CORUM) [PMID 14743216]; TNIP2 (CORUM) [PMID 14743216]; YY1 (CORUM) [PMID 14707079].